# Tfdp1 (transcription factor Dp 1)

Organism: Mus musculus
Source: TFLink, small- and large-scale evidence

Targets (6):
Ccnd1, Cdkn1a, Mybl2, Tcf3, Tcf7l1, Trp53
